Organism: Xenopus tropicalis
Source: Alliance of Genome Resources disease annotations
Evidence codes: IEA electronic annotation

Associated genes (2):
- h6pd (hexose-6-phosphate dehydrogenase (glucose 1-dehydrogenase)): implicated via orthology, IEA based on H6PD (Hsa)
- hsd11b1 (hydroxysteroid (11-beta) dehydrogenase 1): implicated via orthology, IEA based on HSD11B1 (Hsa)

Disease: cortisone reductase deficiency
An endocrine system disease characterized by failure to regenerate the active glucocorticoid cortisol from cortisone resulting in adrenal hyperandrogenism.
Identifier: DOID:0090139
Synonyms: 11-beta-hydroxysteroid dehydrogenase, type i, deficiency of; adrenal androgen excess; adrenal hyperandrogenism; CORTRD
Parent terms: is a hyperandrogenism; is a steroid inherited metabolic disorder; is a Hirsutism
Child terms with annotated genes: cortisone reductase deficiency 2 (1); cortisone reductase deficiency 1 (1)
